# MAX

Organism: Homo sapiens
Source: Harmonizome dataset JASPAR Predicted Transcription Factor Targets
Set type: transcription factor
Association: target gene-transcription factor associations predicted using known transcription factor binding site motifs
Measurement: association by computational motif search

MYC associated factor X. The protein encoded by this gene is a member of the basic helix-loop-helix leucine zipper (bHLHZ) family of transcription factors. It is able to form homodimers and heterodimers with other family members, which include Mad, Mxi1 and Myc. Myc is an oncoprotein implicated in cell proliferation, differentiation and apoptosis. The homodimers and heterodimers compete for a common DNA target site (the E box) and rearrangement among these dimer forms provides a complex system of transcriptional regulation. Mutations of this gene have been reported to be associated with hereditary pheochromocytoma. A pseudogene of this gene is located on the long arm of chromosome 7. Alternative splicing results in multiple transcript variants. [provided by RefSeq, Aug 2012] (NCBI Entrez Gene Database, 4149)

Genes (1914):
GRM7, AXIN2, GAGE5, STMN1, IKZF2, SUN2, USP46, GNMT, PPAT, KCNJ5, ERCC6, PDE4A, MIR3648-1, AMY2A, PPP1R1B, UPB1, SIRT1, ATP6V1A, SLC39A6, CDIP1, TNPO2, KRT26, MARS1, HAUS7, AMPD3,
ATG4B, EDF1, RHCG, SLC66A1LP, HOXA9, TFB1M, STX16, MYL2, CTDP1, PSG6, PICALM, STK25, P2RX1, ITGB2, HERC2, SERPINA10, RBMY1D, IL4I1, CYP21A2, PATZ1, S100A16, PALM2AKAP2, SYNJ2, PRDM15, PSG1,
OTP, MED28, MPDU1, NUP50, MINAR1, NELFB, ZNF800, TCF19, HELQ, SLC39A14, CDT1, CCNYL1, SLC45A2, SLC30A3, NATD1, TRIM71, ATP9B, INSIG1, BCL7C, GPRC5C, POLI, AGAP1, CFAP90, ASCL2, MAN1C1,
SPATA2, AKAP10, UBL4A, APOC1, SNN, ARL16, CD63, TRIP13, MET, TBC1D3F, DPP10, MBD1, NHS, RGCC, SLC2A4, ZNF503, CISD1, TIGD2, AFF2, MS4A15, SLC16A3, FABP3, SF1, EHD1, ASMTL,
AMDHD2, FRAS1, OSBPL5, PROK2, CAST, AMFR, HSP90B1, ITGA9, GAA, CRBN, ATP5MC3, AKR7A2, HS3ST2, GCC2, TKTL1, H1-10, FNIP1, USO1, C15orf62, AGXT2, SENP8, BAX, GALNS, RAP1GAP2, DSN1,
BLVRB, JUND, HNRNPH1, DERL3, SCNN1B, ATG16L2, MBD6, UBN1, SMYD3, STAB1, SFMBT2, TMEM116, CREB5, RBPJ, SIRT5, C5orf47, ZC3H11A, KIR2DL2, CCN4, ZMYND11, SLC30A5, CLUH, TESK1, RHOH, DUS4L,
ILKAP, ORC4, MTERF3, CIART, CLPTM1L, SCRN2, XKR8, PLK4, C6orf52, MKKS, CYTH4, TRMT13, SMCHD1, ACTMAP, HERC5, TMEM171, PEPD, PRR7, LRRC56, SDF4, GPR146, DCAF8L2, H4C13, SNTB1, ORC6,
CTNNA2, SIRT2, IRF2BP2, PAFAH1B3, FLOT1, POPDC1, TBX4, CNOT4, NPY5R, NFIL3, DGKI, NDUFA13, NAPA, ENO3, CHAMP1, CCNJL, MBP, POLR2H, AGTRAP, FNDC3A, RNF39, TBC1D28, TACC2, TUBB2B, MAMDC4,
PLCL2, SURF6, DPM3, CLPSL2, PSMA3, GABRA5, MED31, TCF3, PIGP, MAP3K11, BHLHE23, DCK, PRKAB1, NOCT, SERPINB1, ANKRD30B, POTEA, EEPD1, BMP4, LDHA, MYPOP, TMEM263, RAPGEF6, SLC35A5, CKMT2,
FBXO15, EFCAB12, SHC1, TNFRSF19, RNF157, LIAT1, FAM9A, DNAH9, RAB42, KRT40, SH3TC1, C10orf53, DCAF12L1, KDM8, ZNF691, PRR4, TENT4A, CBY3, OPCML, ADAMTSL2, ELF4, FN3K, PSMB8, ADCY3, POU2F2,
GEMIN7, CXCL2, C3orf70, FGFR4, MRPL36, NTN3, SELENBP1, DGAT2, TSPAN9, ANO9, UBE2D3, TMEM80, BMERB1, ASB1, AGTPBP1, CD81, ATG5, CDA, ITPRIPL1, PLPP4, CLCN2, POTEG, LRP2, DOP1A, THBD,
GAGE1, OCIAD1, NDUFS1, CCDC169-SOHLH2, FMR1, ROM1, NDUFB9, PTH1R, PRPF3, PLEKHF2, GRIN1, ING1, SYNGR4, TNK2, TRABD2A, SHC3, SULT4A1, MAL2, NTHL1, BEND7, DVL2, SOCS5, MSLN, NECAB2, IGF2BP1,
CIPC, UTP14A, FBXL15, ZSCAN29, SH3YL1, RNF149, OLA1, DHX40, EMC2, XKR9, TRAF1, MTUS1, TMEM154, EML4, ZNF789, CBX7, GINM1, AQP12B, CCAR1, SLC6A6, TMUB1, ZFP42, RBFOX1, AAK1, SERPINB2,
HEATR5B, RNASEK, WDR81, SFTA2, SPMIP5, PHLPP1, DCAF11, CIMAP1B, NXT1, TLE4, ATP6V0D1, NKAP, HNRNPA1, SAE1, C2orf76, OSBP, MDN1, CABLES1, RAD54L, SLCO2B1, UCKL1, BMP6, POU3F2, MINK1, SLC6A8,
CFAP157, TRAPPC6A, ANAPC4, GBE1, ACTRT2, TRPM1, ZNF202, RAN, PALD1, RASD2, TSC1, INPP5D, CCDC57, POU2F1, KAT5, TEX35, PCOTH, ZNF709, SHMT2, TEX29, SCAF11, EPB41L4B, E2F1, FAAH, CATSPERD,
TXLNG, STX18, ZNF598, PAGE5, NR1D2, NEBL, ANKRD53, SETD6, TMEM143, ABCC4, SLC4A11, USP28, PSMB3, FAM156A, AADACL3, ZNF778, PIP5K1A, MFAP3L, EXOC8, CUTA, NUP98, EVA1C, DGKG, FAXDC2, FBXO42,
GJC1, SAFB, MTHFR, SMNDC1, COMMD4, FOXO3, MRGBP, HNRNPR, UCP2, PLEC, PPP2R5A, NKX2-3, PRDM14, MGME1, C1QC, ZNF771, MIR3180-1, PPDPF, OLAH, BHLHE41, LENG9, PLAAT2, TRAF5, SLC25A22, TRIP6,
KLHL5, SIPA1L3, ZBTB35, RGS17, OBP2A, MEGF8, REXO1L2P, UPF2, LTBR, REXO1L1P, TET2, BCL11A, GAGE7, MAGEA11, NUTM2A, RORB, BIN1, KLHL24, LSMEM2, HNRNPDL, VSIG2, JMJD8, EPB41, USP25, SYCP2,
ZNRF2, TRMU, TNFRSF6B, WNK3, PKD1, NBPF3, AUTS2, ITSN1, CDK8, MAP7D2, MAP1LC3C, CERCAM, CTNND2, ATG3, DGLUCY, RBM18, RHOXF2, SYNGAP1, NPC1L1, STK33, RBM20, UBE2B, BTBD16, LARP6, UBTD1,
SSTR1, STEAP3, RBMY1B, LPIN2, TRPM7, ACE, DDX39B, DPH6, UBE2D4, RBM15B, RHOA, GAMT, ERAS, DRAXIN, LAMP1, GADD45B, MOCOS, ZMYND15, ZFYVE28, SNX32, RPS6KB1, IL17RC, ANKRD26, ALKAL2, SLC9A2,
MCRIP1, RPA1, GALNT15, KLHL30, POLA2, SLC41A3, TRIP4, PHKG2, SLC24A4, CUX2, PKP1, AMOTL2, MSI2, GPRC5B, FYCO1, DCAF4, NUDT11, IDI1, CYP26A1, ZNF670, SGMS1, TYMP, CBX6, ARHGAP17, PGAP6,
PMPCA, IL11RA, BATF3, ORC5, ZC3H18, WDR62, ABL2, LINGO1, SYCP1, MTFR1, TSPAN7, HPS5, SLC6A14, PDE6B, USP16, SNRPA, MUC1, TSSK3, CLOCK, TMEM229B, FTCD, TRIM40, SLC4A2, SSR3, BHLHA15,
MAPKAPK5, MIOX, SLC1A5, ALPL, CCDC88C, EIF1AX, LRBA, POTEH, FAM184B, ABITRAM, RITA1, SMAD6, CYB561, YWHAZ, TRIB1, PPIH, ITGB1, APC, CACNA1D, EME1, CDCA4, GPSM1, GIT1, ANKRD27, FGFRL1,
PARP12, IFT27, EIF2B4, DYRK1B, KLHL17, TBC1D5, BTBD7, LINC00685, BID, ASPSCR1, ADAMTS18, G6PC3, NRN1, HOXB7, NDUFAF7, ARMC10, ZNF232, GPRIN2, RBM4, ELOVL5, DDX51, KANK1, AGL, EYA4, YIF1A,
DLX2, NR2F2, PDYN, NDUFS7, TMEM51, DGKQ, PDCL3, HSFX2, DHX35, RGS10, MAFA, HSFX1, UGDH, GALT, SEC14L1, TRAPPC11, SPACA5, ZNF683, TBC1D20, POLE4, ALDOA, WDSUB1, EFNA5, ATF3, TRIM9,
CACNA1G, NMRK2, H2AZ1, SERTAD2, MTDH, GPN3, MIR3687-1, REPIN1, IFI44, SLC16A1, MRPS18C, TDRD12, SACK1A, TLX3, DOC2A, ANGPTL2, SZT2, EFCAB6, MSL2, GAGE2E, KBTBD8, XYLT2, VXN, HELZ2, GLDC,
HTRA1, TRAPPC9, ADORA2B, TTC22, MAFF, PPM1A, CD47, STARD10, SLC13A3, THBS2, C1QL2, ESF1, NOL8, CNN3, POLH, SPTBN4, HGC6.3, CBX2, ZZZ3, MAP4K3, TBC1D24, ARL17B, FZR1, GADD45G, INSM1,
POLR3E, TEX28, GAGE12B, CDON, CPLX3, ATXN7, NICOL1, TEAD3, ECE2, FUT8, KIFC3, B3GLCT, HSPBAP1, ANGPTL4, CLEC18A, TIMM13, SLCO5A1, CUX1, SLC50A1, ACKR3, MYH2, PRDM2, STAT6, TBC1D3H, PPA2,
KLF10, C9orf78, EMID1, PGCKA1, FBF1, FKBP5, TM4SF19, PCBP1, ABCA3, TNFSF13, SLC1A2, CD226, NOL4L, CTHRC1, SPATA18, PIP4P1, PPP6R2, HAS3, LRRC3, CCDC32, CNPY1, COL16A1, JPH1, PEBP4, ZPBP2,
NTRK1, KIF2A, TJP2, S100A6, TCF7, CHTF18, SMG9, SLC25A13, PCDHGA12, PRR23C, KHDRBS1, C22orf23, HPS4, ZNF438, LSM2, LRRC8B, SEMA6D, GPHRB, OLFM2, KAT2A, NUMBL, WASHC2C, FHIP1A, SMARCD3, CYP4F22,
CALY, PUDP, SOX8, MBTD1, FAM110A, CLDN25, PAH, ANKRD28, NR6A1, GTPBP6, VNN1, ARSF, CYSRT1, ZIM2, SERF2, PSAPL1, KLF11, PYCR1, MAPK1, CDK16, PKN2, STEEP1, CD36, BAIAP2L1, JMJD6,
EMSY, TCEAL1, THAP4, ATP6V1G2-DDX39B, DNPH1, GPATCH2L, LTAP1, DNAJB6, RASAL3, KCNAB2, RTP4, CCND2, GIMAP5, SUPV3L1, DHDDS, NR4A3, RPS6KA1, IGF2R, DUX4L7, CSAD, ACSBG1, SLC27A1, GOLGA3, FKBP6, DNAJA2,
TDG, HPCAL1, RNASEH1, IFT38, MZT2B, CBS, DNHD1, MICAL2, DMAC2, TNFRSF14, MT1DP, ELP6, TMED1, KLHL21, HTATIP2, ABT1, DEFB4A, DNAAF6, RETREG2, MCFD2, PALB2, MUC6, ARAP1, PSMC4, ZBTB1,
TENT5B, PRKD2, RAD17, VMA22, BNIP3L, DPY19L1, ATP5F1A, IP6K1, NUP188, NTRK2, DNASE1L2, C8orf74, CMTM2, RAD23A, SFMBT1, SLC66A2, ARHGAP39, TOM1L2, EPOP, PIKFYVE, PANK4, GTF3C4, TRAPPC5, NRP1, IZUMO2,
TPSG1, FHOD1, LIG3, SAP25, OPRL1, ACOT7, FHOD3, CCNE2, GRK5, AMT, AATF, DGCR6, FPGS, FDXR, HYAL1, COX16, BEX3, DAZAP1, RSRP1, KCNK16, PWP1, THAP3, RHPN1, SLC6A16, MYNN,
RMDN3, GRM8, GPRASP3, MYH7B, TBCD, CDC23, TEX30, ARHGAP22, ATAD3A, TRMT44, NLRP10, EIF4E, MXI1, CHID1, FAM124A, GLA, CHMP2A, DPYSL2, AP2A2, ARK2C, LHX2, TTLL10, OTUD1, HDAC4, MALSU1,
KCND3, HGH1, MTSS2, NFIC, MAGI1, PCGF3, C1orf198, CLN6, ARRDC4, HNRNPLL, SACK1F, HOXD9, DUSP10, KIDINS220, SLC12A7, RNMT, TBC1D3C, FABP6, EIF5A, MIMS1, ARL2, RHOG, KLF16, MIR3180-3, ACP1,
DCXR, KIAA0586, PRKCQ, DCTN5, CD2BP2, LIMK1, ACHE, HSPH1, FAM120C, DMKN, RMC1, IL18BP, PRND, NOL7, AGTR1, ASPH, ZNF280A, IMPA2, IGF2BP3, MROH8, TEF, PKN1, RGS7, CTSD, FADS2,
SET, SCML2, DNAAF5, DROSHA, ABCB8, WEE1, SPG21, SEC14L2, RBM15, EIF4E1B, LRRC75A, SCARB1, DUX4L4, PPP2R2B, MAGOHB, MICOS13, B3GALNT2, TSC22D1, FABP9, SOHLH1, PGS1, PITX3, TSR3, RFLNB, BOLA2B,
IGF1R, PSD, LSM14B, EZH2, ZFP41, PTGR3, NXF5, STX4, GTF2A1, GJB6, NARF, PARD6B, HSD11B1L, RANBP3, TSPY1, C9orf43, NGLY1, SLC49A4, GALK1, TEX12, RMND1, MTX3, VIPR2, SPRY4, KCNU1,
DCDC2, CLEC18B, AP3M1, AOX1, SUPT3H, SLC20A1, SSX2IP, ELAVL3, RABL3, POTEB, SNRPN, SPRED3, P4HTM, GCC1, CRK, PDZD8, AMZ1, PARP16, HMGA2, PPP1R13L, TFG, TTR, TRIM46, SH3GL1, HCP5,
COL20A1, EGLN2, SGK2, MNX1, KRTAP10-4, ARL3, SLC7A2, UBE2R2, SLC45A4, ETS2, ACRBP, HSPB9, UQCRC2, MNMIP1, UTY, IL12B, CBX4, PTEN, TBCEL, NEK6, SPNS1, PER1, HRAS, PTPRS, VPS26B,
PCDHGA11, ZNFX1, FAM3C, PCDH15, UBE2Q1, MORF4L2, EPHA1, DPYSL4, CYTH3, AFG3L1P, GLUD1, TLE3, RPS27, PARVA, SPART, SLC22A4, SIAH1, OLIG2, ACTL10, USP6, CCDC40, CPSF3, ZNF133, DRC10, DCAF13,
VGF, PUSL1, CEBPA, BTF3, CBARP, ZNF837, ENG, URI1, SHROOM2, TNXB, DDX10, RABL2B, SLITRK4, PNMA5, CMIP, SLC6A15, RDH13, NRXN3, ZNF84, FASN, ENO1, TMEM39B, H4C16, ZFP57, PLD6,
HERPUD1, TMEM43, CCDC102B, CNPPD1, MRPS27, TRAF3, SIM2, SERPINB6, LONP1, ERO1B, RBM38, LCE3D, MAP2K7, BPIFB1, DAZL, CDH16, CAPN1, CYP27A1, DUX4L8, TDRD1, ATP5ME, BEND3, FAF1, ZNF667, HINFP,
BMPR2, BOLA2, BLOC1S4, TTYH3, RCBTB1, PALLD, XRCC3, ZNF341, MED13L, LRRC10B, UCP3, TRIM26, FARSB, GTF3A, SYPL1, DOCK1, GNL1, TMTC4, CMPK2, HLX, CAMKV, EHMT2, SENP7, IQSEC1, ZNF57,
CR2, RSL1D1, RD3, EZR, MCCC2, PTGES, VAC14, SEMA4G, KLK14, PC, VMAC, CCDC120, HCN1, HID1, TRMT2A, GTF2IRD1, TNFAIP3, TWF1, CFAP91, TBC1D3, TPTE, ODF2L, MAPT, PLIN3, PBRM1,
WDR74, MYO1E, TIMM17B, SNX5, C2CD2, CHN2, CAPN15, SLIT2, MYOC, CABIN1, GAGE6, FNDC8, MXD1, H1-9P, SURF1, TEPSIN, CNTFR, CFAP100, PANK3, DLL1, RFX4, RHOT2, JMY, SLC36A1, SARDH,
MIER2, SLC16A6, ZP3, SAFB2, UHRF1, SMIM8, SHISA3, TBC1D26, MRPS2, PCID2, SERPINE2, FAM117B, BHLHE40, SLC22A1, BCKDHA, DIAPH1, SOX18, ENC1, LCORL, GORAB, ALG3, CLCN4, PIWIL1, PRAF2, HCG26,
CFAP251, NDUFA7, WASHC2A, CRB3, TIMM17A, STARD13, HEY1, CTTN, ACP5, RAB11FIP1, PDE8A, GAS6, CDV3, HSF2BP, PSORS1C2, PTCHD3, COX8C, PELP1, IL16, NNAT, NGEF, FHL1, TLX2, NME3, ARMC5,
VPS16, BST1, PNLDC1, PARD3, OVOL1, SMIM19, TJP1, G0S2, ALDH18A1, GOLIM4, GRAMD2B, RHOXF2B, PPP1R10, COMMD8, KLF15, ECE1, CCDC78, SMCO4, SEMA6B, TNNT2, GABRD, LYAR, ASB2, KLHL42, JOSD1,
NUP62, HES4, NR2C1, CFAP68, CLEC17A, ANKRD33B, MXRA8, NFATC1, RBMY1A1, ANKRD30A, TMEM132E-DT, LFNG, MCOLN1, KCNJ2, ATP4A, ADGRG1, NEDD4L, TSPY3, TRPV4, TLE6, KCNIP1, DPAGT1, EIF5A2, U2AF1, DRAP1,
LTK, DFFA, PRXL2B, CFAP44, MYMK, MDH1B, LRFN4, GDI2, SRD5A1, ERN1, NUTM2D, KLHL12, SNAI3, FKBP11, NAA50, ARID3A, CXCL13, TMC5, RIBC2, CD83, DNMT1, NELL1, CA7, TRANK1, MUC7,
SLX4, DUX4L6, MAGED1, ZIK1, PPTC7, GGACT, MYBL2, SGSM2, AK4, ING5, TMEM132E, POFUT2, DLX4, ABHD17B, RUNX3, RPRD2, DCPH1, XXYLT1, BNIP3, HAGHL, CBX8, CAMKK1, TBCB, POLR2B, C12orf71,
ZBTB37, FMO5, CCL14, NAB2, SMAD1, BCAR1, TFDP1, DMWD, NBPF15, ACTN2, SPPL3, CCDC6, ATP6V1D, COMMD3-BMI1, EFEMP2, PKLR, DBI, TMC8, TXNL1, AGAP3, ZNF652, ACTR3C, CNKSR2, ASIC1, CPSF4,
SDK1, CD55, MORC2, MGAT3, SOX11, CTSZ, GATD1, FAAP100, CPT1A, TMEM151A, PLAGL1, C17orf75, GIMAP1, GSDMD, FHL2, CSF2RA, BCAS3, MRPS9, LTO1, SLC35D3, NDUFS6, SVIL, PDZK1IP1, SLC6A2, FOXI1,
SNRPC, HOXA5, SIGLEC14, SORBS1, ARL4A, PAIP2, FAM3A, EID2B, TAMALIN, PAQR3, CDKL5, ATP6V1H, TRIM33, ZBTB40, GAGE2B, CD164, SLC39A7, ZNF146, SULT1A4, ZNF680, ARFGEF2, ARHGDIA, LRPPRC, FAM174B, ARRB2,
HAMP, KIAA2013, SLC25A31, ADGRA1, YBX2, EFNA1, RNH1, SCGB2B2, NPTXR, HRH2, DERL1, SEZ6L2, CGREF1, USP6NL, GMFG, SNAI1, AP5Z1, MLX, PAGE2B, PXMP2, DUX4L2, CCND3, HMMR, VARS1, DNAJA1,
SLC26A1, DENND2A, HAUS1, SUN1, TMEM91, GTPBP3, B4GALT2, MEX3C, RHOD, SUGP2, BCL2, SLC25A26, TSC2, GPI, SPRR1B, HOXC13, RXRA, RAB3IL1, PLPP2, MTUS2, HSPE1, SETDB1, ZNF718, LRFN5, UBE2V2,
NIT1, KCNA4, BRD2, KIF26B, SLC25A19, ETV1, ACCS, PER3, MSN, CCDC47, YTHDF1, SGO1, ARSK, WBP2, QKI, GAGE8, RNF145, PFN2, ATP6V0B, RAB3IP, MAFG, CTSA, CCDC169, ELAPOR1, NUS1,
RPUSD4, GAGE12I, POLR1G, SNAP29, SLC5A11, THAP5, MAN1B1, RHBDL1, EPHA8, ASB7, FAAP20, LRRC15, HSPD1, DRC4, UTP18, STK31, DAD1, TPPP3, GAGE13, PPP1R26, PINK1, UPP2, ARL17A, PGM2, CCDC154,
ARHGAP12, ICAM5, STK38, STK17A, TMC6, NRG2, UBXN8, BRI3, FAM217B, ENKUR, NREP, P3H2, TAF4B, TPSAB1, CREBRF, NAT9, TRIM39, ARHGEF10, SLC33A1, NEU1, TBKBP1, UCN2, ALDH3B1, KHSRP, CTSF,
KRT13, CLK4, ELFN1, MILR1, LRIG3, GAL3ST3, BACH1, ANKRD12, NADK, BIK, TMEM38B, CTBP1, ZNF292, RGS2, TBC1D3B, ULK3, CHMP1A, TM2D3, TAPBPL, SPOCD1, KHNYN, ZNF461, POGLUT2, GGT6, ACADM,
ATF7IP2, PTGES2, RHBDF1, ESRP2, HEMK2, PDE3B, CMTR2, COPS7A, MREG, HIC1, CIMAP1A, SHE, POLR3H, CSMD2, NRXN2, RSPO4, NR0B2, POLR1E, MADD, LOC401242, STRBP, ZNF589, ICAM2, PEMT, TRIM69,
DOP1B, KCNE4, SH3PXD2B, CEACAM18, PTPRT, P2RY11, SLC8A3, PPP1CC, IRF8, GDNF, ATP7A, UMODL1, TAF8, RPF2, TCAF1, LPXN, LHX9, NOD1, NAA38, MEOX2, FZD9, POTEC, FAM178B, HES1, SBSN,
GLYR1, TASP1, ST3GAL4, RNF13, PDGFB, DUX4, GAGE2C, TNNT3, MTCH2, MTFP1, RBBP8NL, VAV2, UBAP2L, TRIM25, RETREG1, NT5C3A, SLC38A5, PTPMT1, SMIM7, WFDC1, LOC284632, SCO2, MAB21L4, CNGA3, RRM2,
CYREN, SGTA, FXYD2, EIF4A3, KCNT1, FADD, ADNP2, ART5, SYT13, ZNF491, KIF25, TIMM50, MYBL1, GPS1, DDX3Y, CCDC107, TIPARP, PTGDR2, MRPL45, PRRC2A, GCFC2, GMPPA, ABCB6, KNL1, CEP89,
SLC15A1, ZNF462, STAT3, RGS14, COPE, MTHFSD, MAP9, KREMEN2, ABCA1, BBC3, ADCY9, EFNB2, TRPM8, PURG, DIPK2B, MAP4K1, EGR3, POTED, CCDC158, SCGB3A1, TLCD1, SLC16A13, SPPL2B, IL13, ALLC,
GNB1, CPN2, ATXN3, ZNF613, DPP6, ZNF595, PDK2, EXOSC6, RNF38, NBPF14, ODC1, GYG2, LIN28A, RAP2B, AFAP1, PGF, IL34, INSR, ZNF581, POTEE, CD72, THOP1, ME3, CHAF1A, CEP63,
XAGE3, COQ4, WASF3, HNRNPL, ALOX15, ZNF417, NT5DC2, UBE2C, PLOD3, CCK, SCN5A, CALR, TBX1, RAD9A, ATP2A2, RXRB, KIAA0232, SSBP4, SORCS3, PPP1R3B, GNAT1, ILF3, EXOSC3, MAPK3, FAM86C1P,
SH3BP2, LIPC, FEM1C, FABP1, IL40, TRAM2, NEURL2, NOC4L, TCEANC, MZB1, PRR3, FCGR1BP, BTBD1, ZNF331, MGLL, MRAS, ZNF580, RRP1B, OTUB2, PRICKLE1, PGBD1, POTEM, CHRM1, AQP2, PRKAR1B,
MIR646HG, EXTL2, HMGA1, NOD2, CCRL2, MUC4, PRKCA, MTRNR2L4, UBE2E1, DUX4L3, RBMY1E, ACTG1, ZNRF3, CTBP2, KLHL26, SLC22A2, GPBP1L1, PAICS, ZCWPW1, UNC5D, ARF6, PAGR1, PGAM1, CCDC110, MRPL41,
EDEM3, SERPINE1, AMPD2, RAVER2, PFN1, PEX10, DZIP1, DNASE1, BCL11B, UCHL5, PLEKHG4, VPS35L, CIMIP1, ZNF616, HLA-E, IRAK4, SLC38A1, OSGEP, DHX34, LRRC20, FCHO2, CHST10, ZCCHC7, SLC26A10P, DENND6A,
BNC1, BACH2, AQP3, RUNDC3B, UBE2G2, SLC39A8, BRSK2, ENOPH1, WNT10A, ZNF285, SNX30, MAGED2, MAX, TTC21B, FPR2, HAPSTR1, ZSCAN2, CLDN19, UNC79, MMP23B, WFDC8, GAGE4, CRISPLD2, PEX3, BLOC1S3,
ARL10, UTS2, EIF4G1, SASH3, CYP7A1, FBXL13, SSH3, TIMM21, ZNF689, ATF6B, CENPM, CHP1, CBX5, DUX4L5, HNRNPF, LCMT1, HERC1, LSM7, SLC30A7, C19orf47, DENND6B, CD7, DCLRE1B, GSPT1, OR5P2,
KMT2A, LOC286238, LY6H, FKBP8, FOXRED2, KIR3DL2, SLC4A3, PILRA, RGS12, S100A14, CLPS, RIDA, PRMT1, CDK4, CRELD1, SYNRG, THEM6, FGL1, GET4, PINX1, ANKRD37, PRR29, NSG2, C4orf36, BICDL1,
TNF, EN2, ALS2, MRPL40, ANKRD23, BAG4, CD40LG, MAPRE2, SLC5A3, CCR7, CHFR, NME4, FAM174C, RALGDS

Link: http://www.ncbi.nlm.nih.gov/gene/4149
